# Human rhinovirus A61 1D

Organism: Homo sapiens
Source: Enrichr library Virus-Host PPI P-HIPSTer 2020
Set type: human proteins that interact, or are predicted to interact, with a virus or viral protein
Resource: http://phipster.org/

Genes (34):
- APP (amyloid beta precursor protein)
- ATM (ATM serine/threonine kinase)
- BAG3 (BAG cochaperone 3)
- BRCA1 (BRCA1 DNA repair associated)
- CD8A (CD8 subunit alpha)
- CDK2 (cyclin dependent kinase 2)
- CSNK2A1 (casein kinase 2 alpha 1)
- ELAVL1 (ELAV like RNA binding protein 1)
- EP300 (EP300 lysine acetyltransferase)
- EZR (ezrin)
- FN1 (fibronectin 1)
- GRB2 (growth factor receptor bound protein 2)
- GSK3B (glycogen synthase kinase 3 beta)
- ICAM1 (intercellular adhesion molecule 1)
- LILRB1 (leukocyte immunoglobulin like receptor B1)
- NPM1 (nucleophosmin 1)
- PFAS (phosphoribosylformylglycinamidine synthase)
- SFN (stratifin)
- SQSTM1 (sequestosome 1)
- SRC (SRC proto-oncogene, non-receptor tyrosine kinase)
- SRPK2 (SRSF protein kinase 2)
- STAT1 (signal transducer and activator of transcription 1)
- STAT3 (signal transducer and activator of transcription 3)
- SUMO2 (small ubiquitin like modifier 2)
- TRIB3 (tribbles pseudokinase 3)
- UBC (ubiquitin C)
- VARS1 (valyl-tRNA synthetase 1)
- VCAM1 (vascular cell adhesion molecule 1)
- YWHAB (tyrosine 3-monooxygenase/tryptophan 5-monooxygenase activation protein beta)
- YWHAE (tyrosine 3-monooxygenase/tryptophan 5-monooxygenase activation protein epsilon)
- YWHAG (tyrosine 3-monooxygenase/tryptophan 5-monooxygenase activation protein gamma)
- YWHAH (tyrosine 3-monooxygenase/tryptophan 5-monooxygenase activation protein eta)
- YWHAQ (tyrosine 3-monooxygenase/tryptophan 5-monooxygenase activation protein theta)
- YWHAZ (tyrosine 3-monooxygenase/tryptophan 5-monooxygenase activation protein zeta)
